generalized intermediate epidermolysis bullosa simplex 1B
Xenopus tropicalis, Alliance of Genome Resources disease annotations

An epidermolysis bullosa simplex that is characterized by widespread blisters that appear at birth or in early infancy and has material basis in heterozygous mutation in the KRT14 gene on chromosome 17q21.

Identifier: DOID:0080511
Synonyms: EBS1B; epidermolysis bullosa simplex generalized type; Epidermolysis Bullosa Simplex, Kobner; Epidermolysis Bullosa Simplex, Koebner Type; epidermolysis bullosa simplex Koebner type; generalized EBS
Parent terms: is a autosomal dominant disease; is a epidermolysis bullosa simplex
Evidence codes: IEA electronic annotation

Associated genes (1):
- krt17 (keratin 17): implicated via orthology, IEA based on KRT14 (Hsa)
